Cell type: Crypt base columnar(CBC) cell, Intestine
Species: Mus musculus
Database: CellMarker 2.0
Papers: MEX3A regulates Lgr5 + stem cell maintenance in the developing intestinal epithelium. EMBO reports 2020 (PMID 32052574)
Tissue: Intestine
Condition: normal

Marker genes (5):
- Ascl2 (achaete-scute family bHLH transcription factor 2): experiment (PMID 32052574)
- Bmi1 (Bmi1 proto-oncogene, polycomb ring finger): experiment (PMID 32052574)
- Lgr5 (leucine rich repeat containing G protein coupled receptor 5): experiment (PMID 32052574)
- Msi1 (musashi RNA-binding protein 1): experiment (PMID 32052574)
- Olfm4 (olfactomedin 4): experiment (PMID 32052574)
